Organism: Homo sapiens
Source: Harmonizome dataset DISEASES Text-mining Gene-Disease Association Evidence Scores
Set type: disease
Association: gene-disease associations from automated text-mining of biomedical literature
Measurement: association by text-mining

Genes (309):
MMD APOE NOTCH3 NOTCH4 BCHE ADAMTS2 ACHE MIXL1 ACTA2 CHAT PHLDB2 RNF213 MTHFR COLQ OR2T12 MAPT TREX1 PSEN1 ACE NAA50 IDE KCNJ13 APP ECE2 PPP1R12A
NF1 SOD2 AAK1 BDNF ALB TRIM65 XRCC6 FGF2 OR13J1 FABP3 TXNDC9 SST IL1B TIMP4 MMP2 SYP MMP9 ZMYM5 CTPS1 ECI2 MBP B4GALNT2 LMTK1 INS F5
PSEN2 IVD NEFH CRP CLASP2 MAOB PPAN CHRM1 MAP2 TIMP2 NGF S100B GUCY1A1 CMC4 IL6 GPX5 GPX4 CST3 PCMTD1 GPX1 ENO2 BACE1 GSTO1 EDIL3 ZAP70
NPS RPGRIP1L ECE1 LHFPL5 MIA3 AOC2 CHRNA4 SMUG1 CRABP1 PLAT CAT PCMT1 PROS1 PCNT POFUT1 ANGPT4 CAMK2G ACRV1 TTR PLG MMP3 JAG1 NOS3 AGER KCNA6
GAP43 GPS1 MTHFD1L IGF1 NRGN SULT2A1 CRH PASK PSRC1 TBX3 GUCA2A COPS2 RETREG1 SERPINB1 CARD14 TGFB1 TF SLC17A7 TNFRSF19 NINJ2 COL4A1 APOA1 EFNA3 PON1 CP
FBXO44 RPTOR GET1 SLC18A3 ITM2B KLK6 NEFM VEGFA AGT CRLF1 CDR2 AKR1D1 CAMK2A PRRC2A HCN1 DR1 SLC25A16 HTR1A CA4 AIF1 CASP3 APOB CYP46A1 YWHAG SREBF2
CYP2D7 DCX C5AR2 SLC6A6 PEX14 CYP2D6 AOC3 GRIN1 PHF1 TIMP1 RNPEP TNF DBH UBE2K VWF DCAF6 RBPJ MAP4 GFAP SERPINC1 RAI1 FTCD MPIG6B IMPA1 STK39
PNKD PENK CHGA F8 AKT1 COL14A1 MANF TNFSF14 MT3 DECR1 CSMD1 HCN2 MLYCD GSR DLL1 SAMD11 MMP1 OCLN KDR MRS2 ITGB2 BLMH IL1A SYK LY96
HSPA4 LIMK1 TSPAN5 PIGZ IQSEC1 ELN SOX17 MFAP4 FOSB AGMO CCDC27 SRCAP IL12A AOPEP KLF12 ARHGEF11 PKD1 COL3A1 STAM FGF12 JDP2 CDKN2B KLF15 SERPINA1 HSPG2
PKD1P6 TFPI PRDM6 COL1A2 FBN2 DAB2IP ZFHX3 F11 LOX TNFRSF13B NTM VCAN MIR133B F7 HDAC8 PGRMC1 ERCC6L KLK5 KLK10 COPS3 CCN4 ACE2 SEPTIN4 NAA10 NGB
KLF2 ZIC2 PANX1 BAD COL6A2 CCL2 MMP12 PIGA SGCE KLK8 MYOCD ADAMTS1 SAMHD1 FGD1 CES1 IL12B COL1A1 TIMP3 AKAP10 CD68 SLC7A11 EDNRA RICTOR LPA PDGFRB
AAAS CKB GRAP NOS2 SIX3 NFKB1 HTN3 PROM1 TGFBR1 S100A12 CALCA NONO PITX2 PRSS21 CST7 WNT1 HLA-C CKM PTTG1 PLIN2 MIR145 ACO2 FGF1 PPBP CALCR
IGF2R ABCC6 RBBP8 CD34 PDGFB SMARCA4 CREM ADAMTS13 CFP

Set: cerebral arterial disease
